ATP metabolic process
Saccharomyces cerevisiae S288C, Gene Ontology annotations

The chemical reactions and pathways involving ATP, adenosine triphosphate, a universally important coenzyme and enzyme regulator.

Identifier: GO:0046034
Synonyms: ATP metabolism
Parent terms: is a nucleoside triphosphate metabolic process; is a purine ribonucleotide metabolic process; is a purine ribonucleoside triphosphate metabolic process
Child terms with annotated genes: glycolytic process (25); ATP biosynthetic process (19)
Aspect: biological process
Evidence codes: IEA electronic annotation; IMP mutant phenotype

Genes annotated directly (1):
- CDC48 (AAA family ATPase CDC48): involved in, IMP PMID:12847084

Genes annotated directly: involved in, IEA (5):
- ADK1 (adenylate kinase ADK1)
- VMA2 (H(+)-transporting V1 sector ATPase subunit B)
- ATP1 (F1F0 ATP synthase subunit alpha)
- ATP2 (F1F0 ATP synthase subunit beta)
- VMA1 (H(+)-transporting V1 sector ATPase subunit A)

Further genes annotated to more specific terms (42):
- ATP14 (F1F0 ATP synthase subunit h)
- ATP15 (F1F0 ATP synthase subunit epsilon)
- ATP16 (F1F0 ATP synthase subunit delta)
- ATP17 (F1F0 ATP synthase subunit f)
- ATP18 (F1F0 ATP synthase subunit i)
- ATP19 (F1F0 ATP synthase subunit k)
- ATP20 (F1F0 ATP synthase subunit g)
- ATP3 (F1F0 ATP synthase subunit gamma)
- ATP4 (F1F0 ATP synthase subunit 4)
- ATP5 (F1F0 ATP synthase subunit 5)
- ATP6 (F1F0 ATP synthase subunit a)
- ATP7 (F1F0 ATP synthase subunit d)
- ATP8 (F1F0 ATP synthase subunit 8)
- CDC19 (pyruvate kinase CDC19)
- EMI2 (putative glucokinase)
- ENO1 (phosphopyruvate hydratase ENO1)
- ENO2 (phosphopyruvate hydratase ENO2)
- ERR1 (phosphopyruvate hydratase ERR1)
- ERR2 (phosphopyruvate hydratase ERR2)
- ERR3 (phosphopyruvate hydratase ERR3)
- FBA1 (fructose-bisphosphate aldolase FBA1)
- FBP1 (fructose 1,6-bisphosphate 1-phosphatase)
- GLK1 (glucokinase)
- GPM1 (phosphoglycerate mutase GPM1)
- GPM2 (phosphoglycerate mutase family protein GPM2)
- GPM3 (phosphoglycerate mutase family protein GPM3)
- HXK1 (hexokinase 1)
- HXK2 (hexokinase 2)
- MCO10 (Mco10p)
- NCA3 (SUN family protein NCA3)
- NGK1 (hexokinase)
- OLI1 (F0 ATP synthase subunit c)
- PFK1 (6-phosphofructokinase subunit alpha)
- PFK2 (6-phosphofructokinase subunit beta)
- PGI1 (glucose-6-phosphate isomerase)
- PGK1 (phosphoglycerate kinase)
- PYK2 (pyruvate kinase PYK2)
- TDH1 (glyceraldehyde-3-phosphate dehydrogenase (phosphorylating) TDH1)
- TDH2 (glyceraldehyde-3-phosphate dehydrogenase (phosphorylating) TDH2)
- TDH3 (glyceraldehyde-3-phosphate dehydrogenase (phosphorylating) TDH3)
- TIM11 (F1F0 ATP synthase subunit e)
- TPI1 (triose-phosphate isomerase TPI1)
